# GOMF_L_ASPARAGINE_TRANSMEMBRANE_TRANSPORTER_ACTIVITY

Organism: Mus musculus
Source: MSigDB 2026.2.Mm, GO molecular function

L-asparagine transmembrane transporter activity

Members (8):
Slc38a5, Slc6a15, Slc38a1, Slc38a2, Slc38a3, Slc38a9, Slc38a4, Slc38a7

Exact source: GO:0015182
